Organism: Rattus norvegicus
Source: Gene Ontology annotations
Aspect: biological process
Evidence codes: IEA electronic annotation; ISO sequence orthology; ISS sequence or structural similarity

Genes annotated directly (2):
- Dll1 (delta like canonical Notch ligand 1): involved in, ISS; ISO
- Kif14 (kinesin family member 14): involved in, IEA; ISO

GO term: cerebellar Purkinje cell layer structural organization
The process that contributes to the act of creating the structural organization of the cerebellar Purkinje cell layer. This process pertains to the physical shaping of a rudimentary structure. The Purkinje cell layer lies just underneath the molecular layer of the cerebellar cortex. It contains the neuronal cell bodies of the Purkinje cells that are arranged side by side in a single layer. Candelabrum interneurons are vertically oriented between the Purkinje cells. Purkinje neurons are inhibitory and provide the output of the cerebellar cortex through axons that project into the white matter. Extensive dendritic trees from the Purkinje cells extend upward in a single plane into the molecular layer where they synapse with parallel fibers of granule cells.
Identifier: GO:0021693
Synonyms: cerebellar Purkinje cell layer structural organisation
Parent terms: is a anatomical structure arrangement; part of cerebellar Purkinje cell layer morphogenesis; part of cerebellar cortex structural organization
